Organism: Gallus gallus
Source: Gene Ontology annotations
Aspect: molecular function
Evidence codes: IEA electronic annotation

Genes annotated directly: enables, IEA (5):
CREBBP, BHLHE40, KDM1A, KLF5, BHLHE41

GO term: MRF binding
Binding to Myogenic Regulatory Factor (MRF), a member of the basic Helix-Loop-Helix (bHLH) superfamily of transcription factors.
Identifier: GO:0043426
Parent terms: is a bHLH transcription factor binding
